Myasthenic Syndrome
Homo sapiens, Harmonizome dataset DisGeNET Gene-Disease Associations

Link: https://www.disgenet.org/browser/0/1/0/C0549225
Set type: disease
Association: gene-disease associations curated from genetic association studies
Measurement: genetic association by data aggregation from genome-wide association and other genetic association studies

Genes (60):
ACHE, AGRN, ALG14, ALG2, B3GAT1, BCHE, C17orf107, CAV1, CD2AP, CHAT, CHD7, CHRNA1, CHRNB1, CHRND, CHRNE, CHRNG, COL13A1, COLQ, DAP, DES, DNAJA3, DOK7, DPAGT1, EIF3K, ERBB3,
F11R, GFPT1, GMPPB, HNRNPH1, HNRNPH2, LAMA5, LAMB2, LRP4, MACF1, MUSK, MYO9A, NGFR, NTRK1, PLEC, PREPL, RAPSN, RPH3A, SCN4A, SEA, SEMA7A, SLC18A3, SLC25A1, SLC3A1, SLC5A7, SMN1,
SMN2, SNAP25, SND1, SRSF1, SYT2, TAPBPL, TPM3, UTRN, VAMP1, VCP
